GO term: peptide biosynthetic process
Species: Saccharomyces cerevisiae S288C
Database: Gene Ontology annotations
Description: The chemical reactions and pathways resulting in the formation of peptides, compounds of 2 or more (but usually less than 100) amino acids where the alpha carboxyl group of one is bound to the alpha amino group of another. This may include the translation of a precursor protein and its subsequent processing into a functional peptide.
Identifier: GO:0043043
Synonyms: peptide anabolism; peptide biosynthesis; peptide formation; peptide synthesis
Parent terms: is a peptide metabolic process; is a biosynthetic process
Child terms with annotated genes: nonribosomal peptide biosynthetic process (3)
Aspect: biological process
Evidence codes: IMP mutant phenotype

Genes annotated directly (1):
- RQC2 (Rqc2p): involved in, IMP PMID:25554787

Further genes annotated to more specific terms (3):
- GSH1 (glutamate--cysteine ligase)
- GSH2 (glutathione synthase)
- MET16 (phosphoadenylyl-sulfate reductase (thioredoxin))
